Organism: Mus musculus (genes given as human orthologs)
Source: Harmonizome dataset MPO Gene-Phenotype Associations
Set type: phenotype
Association: gene-phenotype associations from phenotyping studies of knockout mice
Measurement: association by various assays depending on phenotype

Genes (15):
GBX2, SOX2, POU3F4, EYA1, SIX1, PAX2, FGF3, VANGL2, NOG, ZEB1, LMO4, GATA3, DLX5, SLC26A4, PAX3

Gene list: decreased cochlear coiling
a reduction in cochlear coiling or number of turns; in wild-type mice, the cochlea most commonly exhibits one and three-fourth turns (Mammalian Phenotype Ontology, MP_0003148)
Link: http://www.informatics.jax.org/searches/Phat.cgi?id=MP:0003148
